Cell type: Epithelial cell, Medullary thymus
Species: Homo sapiens
Database: CellMarker 2.0
Cell Ontology: CL:0000066
Papers: CD90 Marks a Mesenchymal Program in Human Thymic Epithelial Cells In Vitro and In Vivo. Frontiers in immunology 2022 (PMID 35371075)
Tissue: Medullary thymus
Condition: normal

Marker genes (4):
- KRT14 (keratin 14): experiment (PMID 35371075)
- FEZF2 (FEZ family zinc finger 2): experiment (PMID 35371075)
- CLDN4 (claudin 4): experiment (PMID 35371075)
- AIRE (autoimmune regulator): experiment (PMID 35371075)
